# Ceramide signaling pathway

Organism: Homo sapiens
Source: Enrichr library BioPlanet 2019
Set type: genes taking part in a curated pathway
Resource: https://tripod.nih.gov/bioplanet/

Genes (49):
- AIFM1 (apoptosis inducing factor mitochondria associated 1)
- AKT1 (AKT serine/threonine kinase 1)
- ASAH1 (N-acylsphingosine amidohydrolase 1)
- BAD (BCL2 associated agonist of cell death)
- BAG4 (BAG cochaperone 4)
- BAX (BCL2 associated X, apoptosis regulator)
- BCL2 (BCL2 apoptosis regulator)
- BID (BH3 interacting domain death agonist)
- BIRC3 (baculoviral IAP repeat containing 3)
- CASP8 (caspase 8)
- CRADD (CARD and death domain containing adaptor protein)
- CTSD (cathepsin D)
- CYCS (cytochrome c, somatic)
- EGF (epidermal growth factor)
- EIF2AK2 (eukaryotic translation initiation factor 2 alpha kinase 2)
- FADD (Fas associated via death domain)
- KSR1 (kinase suppressor of ras 1)
- MADD (MAP kinase activating death domain)
- MAP2K1 (mitogen-activated protein kinase kinase 1)
- MAP2K2 (mitogen-activated protein kinase kinase 2)
- MAP2K4 (mitogen-activated protein kinase kinase 4)
- MAP3K1 (mitogen-activated protein kinase kinase kinase 1)
- MAP4K4 (mitogen-activated protein kinase kinase kinase kinase 4)
- MAPK1 (mitogen-activated protein kinase 1)
- MAPK3 (mitogen-activated protein kinase 3)
- MAPK8 (mitogen-activated protein kinase 8)
- MYC (MYC proto-oncogene, bHLH transcription factor)
- NFKB1 (nuclear factor kappa B subunit 1)
- NFKBIA (NFKB inhibitor alpha)
- NGF (nerve growth factor)
- NGFR (nerve growth factor receptor)
- NSMAF (neutral sphingomyelinase activation associated factor)
- PAWR (pro-apoptotic WT1 regulator)
- PDGFA (platelet derived growth factor subunit A)
- PRKCD (protein kinase C delta)
- PRKCZ (protein kinase C zeta)
- PRKRA (protein activator of interferon induced protein kinase EIF2AK2)
- RAF1 (Raf-1 proto-oncogene, serine/threonine kinase)
- RELA (RELA proto-oncogene, NF-kB subunit)
- RIPK1 (receptor interacting serine/threonine kinase 1)
- SMPD1 (sphingomyelin phosphodiesterase 1)
- SMPD2 (sphingomyelin phosphodiesterase 2)
- SMPD3 (sphingomyelin phosphodiesterase 3)
- SORCS3 (sortilin related VPS10 domain containing receptor 3)
- SPHK2 (sphingosine kinase 2)
- TNF (tumor necrosis factor)
- TNFRSF1A (TNF receptor superfamily member 1A)
- TRADD (TNFRSF1A associated via death domain)
- TRAF2 (TNF receptor associated factor 2)
